microRNA set: AADN04004891.1
Species: Gallus gallus
Database: miEAA, miRBase Chromosomes precursor

microRNAs (1):
- gga-mir-7480-3
